Intra-Golgi traffic
Rattus norvegicus, Reactome, Enrichment Map gene sets

Identifier: R-RNO-6811438.1
Note: members projected from human orthologs

Genes (37):
Akp3, Alpi, Alpp, Arf1, Bet1l, Cog1, Cog2, Cog3, Cog4, Cog5, Cog6, Cog7, Cog8, Cyth1, Cyth2, Cyth3, Cyth4, Gosr1, Gosr2, Napa, Napb, Napg, Nsf, Rab30, Rab33b,
Rab36, Rab39a, Rgp1, Ric1, Snap29, Stx16, Stx5, Stx6, Trip11, Vps45, Vti1a, Ykt6
